Set: Growth Failure
Species: Homo sapiens
Database: Harmonizome dataset DisGeNET Gene-Phenotype Associations
Link: https://www.disgenet.org/browser/0/1/0/C0878787
Set type: phenotype
Association: gene-phenotype associations curated from genetic association studies
Measurement: genetic association by data aggregation from genome-wide association and other genetic association studies

Genes (80):
NTN1, CSF2, POMC, MSC, SLC20A1, PROP1, CYCS, MVK, EPRS1, SLC35G1, DHCR7, GPR17, GH1, HDAC6, CSH1, CCDC8, ALB, NOD2, IGF2, PAPPA2, PLK4, POU1F1, SOX3, PAFAH1B1, AVPR2,
ERCC6, DESI1, BCAP31, QARS1, GHRHR, STAT5B, VPS26C, LEMD3, CUL7, ERCC1, ERCC3, MED18, EMG1, IGF1R, ABCG2, MYC, GTF2H2, IGFBP3, UROD, PHKG2, CTNNB1, ACP5, STAT3, REN, XRCC4,
HMGA2, BRF1, WDR20, GTF2H3, IGFALS, GTF2H1, SHOX, CSH2, RING1, FGFR3, TBCE, IL6, CHD7, IL2RG, GTF2H5, CFTR, NR3C1, PRL, HLCS, PGF, GHR, SOD1, TASP1, ERCC2, CENPT,
ABCD1, LIG4, GTF2H4, NPPC, IGF1
